GO term: regulation of hormone levels
Species: Gallus gallus
Database: Gene Ontology annotations
Description: Any process that modulates the levels of hormone within an organism or a tissue. A hormone is any substance formed in very small amounts in one specialized organ or group of cells and carried (sometimes in the bloodstream) to another organ or group of cells in the same organism, upon which it has a specific regulatory action.
Identifier: GO:0010817
Parent terms: is a regulation of biological quality
Child terms with annotated genes: regulation of angiotensin levels in blood (7); hormone transport (37); regulation of hormone metabolic process (19); hormone metabolic process (91); regulation of hormone secretion (105)
Aspect: biological process
Evidence codes: IEA electronic annotation

Genes annotated directly (3):
- RAPGEF4 (Rap guanine nucleotide exchange factor 4): involved in, IEA
- PRL (prolactin): involved in, IEA
- RDH10 (retinol dehydrogenase 10 (all-trans)): involved in, IEA

Further genes annotated to more specific terms (229):
ADH6, RDH8, GAL, ECE1, CRYM, FGB, GHR, RDH16, RDH11, FAM3B, DGKQ, CYP1A1, CLOCK, NEUROD1, RBP4, CYP1C1, CYP27A1, ANPEP, NKX3-1, MED1, ANXA1, VIP, IDE, SSTR5, CRHBP,
DHRS7, TBX3, CYP27C1, NPVF, HSD17B2, ISL1, SPP1, SLC2A2, DIO3, PARK7, PASK, SNX19, ARNT, SLC30A8, RDH8L2, CYP26B1, MCU, SLCO4A1, PRCP, CRHR1, CHST10, DIO2, HSD17B12, MAFA, PREP,
AANAT, A0A8V0YJ50, PCSK2, IL6, CACNG4, FZD4, ACE, TCF7L2, A0A8V0XJF1, EXOC3L1, P4HB, REN, HSD17B7, CYP26C1, CHST8, CHGA, REST, HADH, LEP, RDH14, SELENOT, IYD, CYP11A1, FURIN, EFNA5,
GNB3, SRD5A2, A0A8V0X7R9, HNF1B, BMP6, CPLX1, SLCO1C1, DGAT2, GCK, WNK4, GRP, DOC2B, BRSK1, G6PC2, SCG5, INFG, NR1D1, TPO, CYP1B1, CORIN, CYP24A1, HTR1F, FFAR4, LOC121106941, BMP7,
YIPF5, STXBP4, GHRL, CACNA2D1, CYP46A1, SIRT4, KCNJ11, LRRC8A, GJA1, GIP, BMP5, ADRA2A, CTSB, STX1A, CCN3, DHRS11, A0A8V0ZSH6, SYT7, SLC7A5, CACNA1H, CRY2, C1QTNF3, EDN3, ADAM10, PCSK5,
NMB, DIO1, GNRH1, FSHB, TGFB1, HSD17B10, STAR, MC2R, NR3C1, HNF4A, SOX11, IGF1, INHA, CEL, INHBA, HSD17B1, ALDH1A3, FGG, GPER1, ENPEP, TG, ADCYAP1, HSD17B3, CYP17A1, ABCC8,
PCSK6, A0A8V0XY91, BMP4, STUB1, HIF1A, PCSK1, LOC100859726, KCNK16, AACS, TRPM5, GPRC6A, NOS2, GCG, RAC1, PICK1, MLXIPL, C1QTNF1, ALDH1A2, ECE2, INHBB, PTPRN, CYP19A1, LRAT, RAB11FIP1, RAB3A,
GATA3, RPE65, CAPN10, DHRS3, C2CD2L, KCNK9, CYP2W2, PRMT3, CYP26A1, MTNR1B, TM7SF3, RAB11FIP2, BCO1, CYP1A2, TNFSF11, FSHR, STC2, CPLX3, LOC121106449, H6PD, GNAZ, ADCY5, RAB11FIP3, SLC18A2, FOXO1,
SRRM3, KLF7, RFX6, A0A8V0ZWZ7, HNF1A, PNPLA4, ASMT, WNT4, RETSAT, SNX4, PLB1, TTR, GDF9, LOC121110414, FAM3D, EDNRB, LOC107051846, FAM129B, BMP2, TUBB1, DKK3, HTR1A, ATP6AP2, ADCY8, KCNQ1,
ADH1C, ALDH1A1, CHD7, SULT1B1
